Phenotype: sternebra fusion
Species: Mus musculus
Database: Mouse Genome Informatics, Mammalian Phenotype annotations of single-gene genotypes
Description: appearance of one or more sternebrae as a single structure
Identifier: MP:0010082
Synonyms: fused sternebrae; sternebrae fusion; sternebral fusion
Parent terms: is a abnormal sternebra morphology

Genes whose perturbation gives this phenotype (21):
- Adamts6 (ADAM metallopeptidase with thrombospondin type 1 motif 6): Adamts6<b2b2966.2Clo>/Adamts6<b2b2966.2Clo>
- Arl6 (ADP-ribosylation factor-like 6): Arl6<tm2Vcs>/Arl6<tm2Vcs> PMID:27170093
- Cacna1s (calcium channel, voltage-dependent, L type, alpha 1S subunit): Cacna1s<mdg>/Cacna1s<mdg> PMID:14300095
- Ccp110 (centriolar coiled coil protein 110): Ccp110<tm1.2Asw>/Ccp110<tm1.2Asw> PMID:26965371
- Col27a1 (collagen, type XXVII, alpha 1): Col27a1<tm1.1Rpbh>/Col27a1<tm1.1Rpbh> PMID:22206015; Col27a1<tm1.2Rpbh>/Col27a1<tm1.2Rpbh> PMID:22206015
- Derl2 (Der1-like domain family, member 2): Derl2<tm1.2Hpl>/Derl2<tm1.2Hpl> PMID:21220515
- Dll3 (delta like canonical Notch ligand 3): Dll3<pu>/Dll3<pu>
- Dyrk2 (dual-specificity tyrosine phosphorylation regulated kinase 2): Dyrk2<tm1.1Kyos>/Dyrk2<tm1.1Kyos> PMID:32758357
- Efnb1 (ephrin B1): Efnb1<tm1Rha>/Efnb1<+> PMID:12919674
- Gli3 (GLI-Kruppel family member GLI3): Gli3<Xt-3H>/Gli3<+> PMID:5806166
- Hoxa4 (homeobox A4): Hoxa4<tm1Bhr>/Hoxa4<tm1Bhr> PMID:7809093
- Hoxa5 (homeobox A5): Hoxa5<tm1Rob>/Hoxa5<tm1Rob> PMID:7901120
- kkt (kyphoscoliosis kinked tail): kkt/kkt PMID:10656775
- Kmt2a (lysine (K)-specific methyltransferase 2A): Kmt2a<tm1.1Jjdh>/Kmt2a<tm1.1Jjdh> PMID:23934123
- Pax1 (paired box 1): Pax1<un-i>/Pax1<un-i> PMID:16093716; Pax1<tm1Neu>/Pax1<tm1Neu> PMID:9671740
- Rpl38 (ribosomal protein L38): Rpl38<Ts>/Rpl38<+>
- sho (shorthead): sho/sho PMID:13893329
- Sox11 (SRY (sex determining region Y)-box 11): Sox11<tm1.2Vlf>/Sox11<tm1.2Vlf> PMID:20596238
- Sulf1 (sulfatase 1): Sulf1<Gt(XM190)Byg>/Sulf1<Gt(XM190)Byg> PMID:18213582
- Sulf2 (sulfatase 2): Sulf2<Gt(PST111)Byg>/Sulf2<Gt(PST111)Byg> PMID:18213582
- Wbp11 (WW domain binding protein 11): Wbp11<em1Gcha>/Wbp11<+> PMID:33276377
